# autoinflammatory syndrome with cytopenia, hyperzincemia, and hypercalprotectinemia

Organism: Saccharomyces cerevisiae S288C
Source: Alliance of Genome Resources disease annotations
Evidence codes: IEA electronic annotation

A vitamin metabolic disorder characterized by recurrent infections, hepatosplenomegaly, anemia (unresponsive to iron supplementation) and chronic systemic inflammation in the presence of high plasma concentrations of zinc and calprotectin that has material basis in heterozygous mutation in the PSTPIP1 gene on chromosome 15q24.

Associated genes (1):
- RGD2 (GTPase-activating protein RGD2): implicated via orthology, IEA based on PSTPIP1 (Hsa)

Identifier: DOID:0061185
Synonyms: AICZC; hyperzincemia with functional zinc depletion; HZHC syndrome
Parent terms: is a vitamin metabolic disorder; is a autosomal dominant disease; is a Hyperzincemia and Hypercalprotectinemia
